negative regulation of neutrophil chemotaxis (GO:0090024)
Homo sapiens, miEAA, GO Annotations indirect mature

microRNAs (49):
hsa-miR-661 hsa-miR-4768-3p hsa-miR-6729-5p hsa-miR-5186 hsa-miR-3664-3p hsa-miR-4695-5p hsa-miR-6849-3p hsa-miR-2052 hsa-miR-6808-5p hsa-miR-512-5p hsa-miR-550b-2-5p hsa-miR-3929 hsa-miR-4537 hsa-miR-6720-5p hsa-miR-373-5p hsa-miR-6512-3p hsa-miR-508-5p hsa-miR-4793-3p hsa-miR-939-3p hsa-miR-7703 hsa-miR-5692a hsa-miR-19b-2-5p hsa-miR-766-3p hsa-miR-4252 hsa-miR-665
hsa-miR-4433a-3p hsa-miR-19a-5p hsa-miR-218-5p hsa-miR-330-3p hsa-miR-4478 hsa-miR-940 hsa-miR-4649-5p hsa-miR-372-5p hsa-miR-1227-3p hsa-miR-7160-5p hsa-miR-510-5p hsa-miR-4722-5p hsa-miR-371b-5p hsa-miR-616-5p hsa-miR-371a-5p hsa-miR-4486 hsa-miR-4680-5p hsa-miR-4649-3p hsa-miR-6884-5p hsa-miR-19b-1-5p hsa-miR-3613-3p hsa-miR-1827 hsa-miR-6893-5p hsa-miR-485-5p
